negative regulation of autophagy
Dictyostelium discoideum, Gene Ontology annotations

Any process that stops, prevents, or reduces the frequency, rate or extent of autophagy. Autophagy is the process in which cells digest parts of their own cytoplasm.

Identifier: GO:0010507
Parent terms: is a negative regulation of catabolic process; is a regulation of autophagy
Regulates: negatively regulates autophagy
Child terms with annotated genes: negative regulation of macroautophagy (2)
Aspect: biological process
Evidence codes: IBA biological aspect of ancestor; IEA electronic annotation; IMP mutant phenotype

Genes annotated directly (8):
- DDB_G0268498 (hypothetical protein): acts upstream of or within, IMP PMID:26246495
- DDB_G0279871 (hypothetical protein): acts upstream of or within, IMP PMID:26246495
- DDB_G0282853 (hypothetical protein): acts upstream of or within, IMP PMID:39753197 | involved in, IBA; IEA
- DDB_G0282861 (hypothetical protein): acts upstream of or within, IMP PMID:39753197 | involved in, IBA; IEA
- DDB_G0287769 (hypothetical protein): acts upstream of or within, IMP PMID:23536703
- midA (DUF185 family protein): acts upstream of or within, IMP PMID:23536703
- ragA (Ras-related GTP-binding protein): involved in, IBA
- ragC (Ras-related GTP-binding protein): involved in, IBA

Further genes annotated to more specific terms (2):
smg1, tor
